Organism: Gallus gallus
Source: Gene Ontology annotations
Aspect: biological process
Evidence codes: IEA electronic annotation

Genes annotated directly (1):
- TTI1 (TELO2 interacting protein 1): involved in, IEA

GO term: positive regulation of DNA damage checkpoint
Any process that activates or increases the frequency, rate or extent of a DNA damage checkpoint.
Identifier: GO:2000003
Parent terms: is a positive regulation of cell cycle checkpoint; is a regulation of DNA damage checkpoint
Regulates: positively regulates DNA damage checkpoint signaling
